Organism: Homo sapiens
Source: Harmonizome
Statements describing functions of genes distilled from biomedical publications

ALDH1A1, PROM1, WWTR1 (tumorinitiation)
TAAR1, TAAR5 (amineassociated)
TRPV1, TRPV2, TRPV3, TRPV4 (oftrpv14)
BRCA2, EMSY, RAD51 (replicationtranscription)
MIR126, MIR130A (cellseocs)
CRB1, RPGR (coatslike)
TGFB1, TGFB3 (factorbeta3)
DAO, DAOA (familywise)
BAX, TP53 (apoptosisthe)
EPHA2, EPHB2, F3, F7 (factorcoagulation)
FURIN, GH1, GH2, GHR (site1)
FSHR, ITGAV, ITGB3, SERPINE1, TP53, VEGFA (ivfet)
CAPN2, CPEB3, NPSR1 (activityrelated)
NOD1, NOD2, RIPK2, UBC (proteinsdependent)
DRD4, HSPD1, PRKCE, PTGER2 (synthesissecretion)
GLRA1, GLRB (hyperekplexiacausing)
BAX, CCND1, DIABLO, EGFR, HTATIP2 (tip30induced)
ABCC8, IL6 (offrate)
AR, MMP9, USP7, UVSSA (repairreview)
CRYGD, MAPT, NLRP3, PYCARD (rationalizing)
NAXD, DSE, GLCE, GNE, HSD11B1, MCEE (epimerase)
IL13, MCAM (infectioncolonization)
HES1, HES5, MYBPC3 (processreview)
AIF1, AIF1L, IDH1 (iba1)
PRKCZ, SPRTN (zetadependent)
DNAAF3, DNAH11, RSPH4A, SESN1, ZIC3 (situs)
HBA1, HBB (chainselective)
SRSF1, ZBTB7A (factorsplicing)
IKBKB, IRF1, MMP9, TNF (factoralphamediated)
AARS1, FARS2, LARS1, LARS2, WARS1 (aminoacylation)

Collection: GeneRIF Biological Term Annotations
